Disease: Charcot-Marie-Tooth disease axonal type 2S
Species: Homo sapiens
Database: GenCC gene-disease validity submissions
Identifier: MONDO:0014511

Genes (1):
- IGHMBP2 (immunoglobulin mu DNA binding protein 2): strong (autosomal recessive, Ambry Genetics); strong (autosomal recessive, Labcorp Genetics (formerly Invitae)) PMID:25439726 PMID:25568292; definitive (autosomal recessive, Laboratory for Molecular Medicine); supportive (autosomal recessive, Orphanet) PMID:25439726
